GOMF_GMP_KINASE_ACTIVITY
Homo sapiens, MSigDB 2026.2.Hs, GO molecular function

GMP kinase activity

Exact source: GO:0004385

Members (8):
MAGI3 DLG2 CASK DLG1 CARD11 MPP1 TJP2 GUK1
